Organism: Homo sapiens
Source: Enrichr library lncHUB lncRNA Co-Expression
Set type: genes whose expression correlates most with the named gene across public RNA-seq samples
Resource: https://amp.pharm.mssm.edu/lnchub/

Genes (100):
ADAM20 AGO3 ALMS1 ANKAR ANKRD12 ANKRD36 ANKRD36B ANKRD36C ANKRD61 ARL13A ATAD2B ATRX BAZ2B BDP1 BIRC6 BRWD1 BTBD18 C11orf65 CCDC7 CDR1 EBLN2 GCNT7 GDAP2 GJA9 GPR18
GPR52 GPR82 HAPSTR1 HELZ HYCC2 INO80D KCNRG KIAA0825 KMT2C LCOR LPP MAK MAP3K2 MBD5 MYSM1 N4BP2L2 NFAT5 NKTR NOTCH2NLA OCLM OR1L6 PBOV1 PHC3 PHIP PLEKHA3
POU2F1 POU5F2 PRSS48 RC3H1 SFT2D2 SHPRH SLC60A2 SMG1 SPATA31G1 SPDYE1 SPDYE16 SPDYE2 SPDYE2B SPDYE5 SPDYE6 SREK1 SUMO4 TAS2R13 TAS2R19 TAS2R3 TAS2R30 TAS2R31 TAS2R4 TAS2R43 TAS2R46
TAS2R50 TET2 TNRC6B TRIM13 TYW5 UBN2 USF3 USP45 VMP1 VPS13B VPS13C WDR74 ZBED6 ZBTB20 ZBTB37 ZDHHC21 ZNF124 ZNF451 ZNF460 ZNF484 ZNF493 ZNF717 ZNF782 ZNF852 ZNF891

Gene set: BTBD9-AS1
